# neuroblast NB2-4

Organism: Drosophila melanogaster
Source: Alliance of Genome Resources curated wild-type expression

Neuroblast that delaminates at S4 and generates a contralaterally projecting motorneuron and approximately 8 local interneurons (Schmid et al., 1999). In the embryo, one of these cells can be found in each hemisegment from T1-A8 (Birkholz et al., 2013; Urbach et al., 2016). In the larva, it resumes proliferation in T2-A1 (Lacin and Truman, 2016). The neurons that develop from this neuroblast after larval hatching form postembryonic lineage 18 (Lacin and Truman, 2016).

Genes expressed here (9):
- hkb (huckebein): (embryonic stage 10, RNA in situ) PMID:11071757; (embryonic stage 11, RNA in situ) PMID:11071757; 1 more
- cas (castor): (embryonic stage, transcript expression) PMID:1339340; (embryonic stage 11, in situ reporter) PMID:1339340
- toy (twin of eyeless): (embryonic stage, immunohistochemistry) PMID:26975248
- Dr (Drop): (embryonic stage 11, in situ reporter) PMID:9272951; (larval stage, immunohistochemistry) PMID:26975248; 2 more
- mirr (mirror): (larval stage, in situ reporter) PMID:26975248; (embryonic stage, in situ reporter) PMID:26975248
- klu (klumpfuss): (embryonic stage 11, immunohistochemistry) PMID:9192868
- unc-4 (unc-4): (larval stage, immunohistochemistry) PMID:26975248; (embryonic stage, immunohistochemistry) PMID:26975248
- eg (eagle): (embryonic stage, in situ reporter) PMID:26975248; (embryonic stage, immunohistochemistry) PMID:26975248; 5 more
- svp (seven up): (embryonic stage 11, in situ reporter) PMID:1295739

Identifier: FBbt:00001411
Synonyms: lineage 18 neuroblast; lineage NB2-4 neuroblast; NB 18; neuroblast 18; neuroblast NB2-4
Parent terms: is a stage 4 neuroblast; is a segmentally-repeated neuroblast
